neuron differentiation (GO:0030182)
Rattus norvegicus, miEAA, GO Annotations indirect mature

microRNAs (27):
rno-miR-128-3p rno-miR-16-5p rno-miR-195-5p rno-miR-29a-3p rno-let-7d-5p rno-miR-34a-3p rno-miR-10b-5p rno-miR-378a-5p rno-miR-134-5p rno-miR-124-3p rno-miR-376b-5p rno-miR-106b-5p rno-miR-1-3p rno-miR-146a-5p rno-miR-206-3p rno-miR-93-5p rno-miR-141-3p rno-miR-322-5p rno-miR-378a-3p rno-miR-34a-5p rno-miR-652-3p rno-miR-21-5p rno-miR-132-3p rno-miR-29b-3p rno-miR-31a-5p
rno-miR-26b-5p rno-miR-200a-3p
